Organism: Saccharomyces cerevisiae S288C
Source: Saccharomyces Genome Database phenotype annotations

Genes whose perturbation gives this phenotype (1):
- GCV3 (glycine decarboxylase subunit H): null, classical genetics PMID:36190515

Phenotype: utilization of nitrogen source: absent (glycine)
Parent terms: is a utilization of nitrogen source: absent
